Organism: Homo sapiens
Source: DisGeNET, all sources
Class: Organism Attribute

Score 0.3 or more (14):
ADCY5, ADRB1, ENPP2, HMGA2, CDKAL1, LCORL, AHR, CYP1A1, HFE, MBL2, PON1, XRCC1, AS3MT, LINC00908

Score 0.1 to 0.3 (200):
ABCA3, AMPD3, ANK1, C9, CCND2, CDK6, CFL1, CLDN7, CSK, DAB2, DNMT1, DUSP1, EBF1, EPAS1, ESR1, FCGR2B, FES, FKBP5, FLT1, FUT2, GCK, GNA12, GNGT1, GRB10, HLA-B,
ONECUT1, IGF1R, INSR, ITPR2, KCNJ16, KCNN3, KCNQ1, LIMS1, LMO1, SMAD3, ME1, MAP3K10, MTHFR, MTNR1B, MXI1, SNU13, NOS3, PAPPA, PDE4B, PEPD, ATP8B1, PIK3R1, PLAG1, PLCG1, PML,
PROX1, PSG7, PSMD2, PTCH1, PTH1R, PTPN14, PTPRJ, PVT1, RB1, RIT1, RORA, RPS9, RREB1, ATXN2, SKP2, SLC6A2, SOS2, SREBF2, STAT1, ADAM17, HNF1A, TCF7L2, TP53, USH2A, WT1,
KCNAB1, NRIP1, PLA2G6, STC2, TNFSF12, RPS6KA4, FCGR2C, ARHGEF2, PPT2, CYTIP, FEZ2, VGLL4, SH2B3, ABCC9, LHFPL2, YAP1, IGF2BP3, YKT6, CELF2, RAI1, PLAC1, PDE10A, KCNQ1OT1, LILRB3, AKAP13,
NT5C2, SLC35D1, ZFPM2, RABGAP1, HEATR5A, TENM4, LRIG1, GPSM1, PHF19, CNNM3, SND1, UHRF1, ZBTB7B, MLXIPL, PLCE1, SLC25A37, XRN1, INO80, TET2, SIRAL2, SLC38A4, MED9, DCUN1D2, MEG3, SMPD3,
EDEM2, MRPS22, SLC45A4, ADGRG6, SPC25, ZNF512B, MYH7B, G6PC2, PLEKHA1, PAPPA2, PJA1, HHIP, KLHL25, ARAP3, MARCHF7, ASPSCR1, LILRA6, MCPH1, NPEPL1, ZFHX4, ATAD5, HKDC1, SLC38A1, APOLD1, ARMC2,
L3MBTL3, WNT3A, ZNF628, CABLES1, KLHL29, GPR139, MSI2, NLRP13, DCST2, ACVR1C, PABPC4L, ZBTB46, LINC00261, COMMD7, FGD5, AMZ1, NKX6-3, GLIS3, NLRP11, USF3, ZBTB38, STEAP1B, HNF1A-AS1, THEM5, MIGA1,
TNFSF12-TNFSF13, CELF2-AS2, SUZ12P1, SLC2A1-DT, NR2F2-AS1, HHIP-AS1, LINC00598, PLCE1-AS1, C2CD4D-AS1, LINC00941, ZNF783, MICA, PPT2-EGFL8, STX16-NPEPL1, LINC00446, OBI1-AS1, HELLPAR, LINC01934, LINC02269, ZBTB46-AS1, RORA-AS1, CCND2-AS1, LINC02456, LINC02571, ARHGEF2-AS1

Disease: Birth Weight
UMLS: C0005612
